Transcription factor: ZNF772 (zinc finger protein 772)
Species: Homo sapiens
Database: DoRothEA, low-confidence levels D and E
Confidence scale: A (highest, curated) to E (lowest, predicted from motifs or co-expression)

Confidence E, positive mode of regulation (119):
AASDH, AASDHPPT, ADNP, AP5M1, APOOL, ATF7IP, ATXN7L3B, BBS10, BTRC, CASP8AP2, CCDC112, CCDC43, CDC23, CLCN3, CMTR2, CSTF1, CUL5, DBT, DCLRE1A, DCPH1, DNAJC28, EARS2, EHHADH, ERI2, ERMP1,
FAM217B, FANCF, GFM1, GIN1, GSPT2, IFT70A, IFT70B, IMPA1, INIP, KBTBD6, KBTBD7, KIAA1217, KLHL12, KLHL9, LARS2, LCLAT1, LYRM7, MAP10, MED20, MRPL35, MRPL50, MRPS30, MTERF1, MTNAP1, NAP1L2,
NCOA2, NIPAL3, NMNAT1, NSL1, PDIK1L, PEX12, PTCD2, RANBP6, RCHY1, RIMOC1, RMI1, RSPH3, SAMD15, SCAND3, SCRN3, SENP8, SLC30A5, SMG8, SNAPC3, STARD7, TCAIM, TEFM, TFCP2, THNSL1, TMEM177,
TPP1, TRIM32, TRMT1L, TRUB1, UBFD1, UBQLN2, UTP14C, VAPB, VIRMA, VWA8, WDR31, ZBED8L, ZBTB3, ZFP3, ZIK1, ZKSCAN3, ZKSCAN4, ZKSCAN7, ZNF112, ZNF132, ZNF134, ZNF229, ZNF260, ZNF264, ZNF268,
ZNF41, ZNF543, ZNF544, ZNF549, ZNF551, ZNF561, ZNF585A, ZNF619, ZNF623, ZNF626, ZNF671, ZNF701, ZNF737, ZNF776, ZNF780A, ZNF790, ZNF816, ZNF844, ZXDA
